Term: familial focal epilepsy with variable foci
Species: Homo sapiens
Database: DISEASES (Jensen lab), knowledge channel; confidence from 1 to 5
Description: A focal epilepsy that is characterized by focal seizures, with seizure onset in a discrete area of the brain including the temporal, frontal, parietal, and occipital lobes, with focal seizures arising from different cortical regions in different family members.
Identifier: DOID:0081420
Synonyms: DEPDC5-related epilepsy; FFEVF; FPEVF
Parent terms: is a autosomal dominant disease; is a focal epilepsy

Genes annotated directly (3):
- DEPDC5 (DEP domain containing 5, GATOR1 subcomplex subunit): confidence 5, MedlinePlus
- NPRL2 (NPR2 like, GATOR1 complex subunit): confidence 5, MedlinePlus
- NPRL3 (NPR3 like, GATOR1 complex subunit): confidence 5, MedlinePlus
